microRNA: hsa-miR-424-5p (part 2 of 3)
Species: Homo sapiens
Database: DIANA-TarBase v9

Targets supported by HITS-CLIP, continued:
MYADM, MYBBP1A, MYCBP, MYCL, MYCN, MYEF2, MYH6, MYH7, MYH7B, MYL12B, MYL4, MYL6B, MYL9, MYLIP, MYLK, MYO15B, MYO16, MYO5C, MYO6, MYO7A, MYO9A, MYO9B, MYOM1, MYOM2, MYORG,
MYRFL, MYRIP, MYSM1, N4BP2, N4BP2L2, NAA35, NAAA, NAALADL2, NACC2, NADK2, NAGA, NAGK, NAGPA, NALCN, NAP1L2, NAP1L4, NAPA, NAPEPLD, NAPRT, NARS2, NASP, NAT10, NAT9, NBAS, NBEA,
NBEAL2, NBN, NCALD, NCAM1, NCAM2, NCAPG, NCAPG2, NCAPH, NCBP1, NCBP2AS2, NCDN, NCEH1, NCKAP5L, NCOA3, NCOA4, NCOA6, NCOA7, NCR3LG1, NDFIP1, NDFIP2, NDN, NDOR1, NDRG1, NDRG2, NDST2,
NDUFA10, NDUFA5, NDUFA9, NDUFAF7, NDUFB4, NDUFB6, NDUFB7, NDUFB8, NDUFC1, NDUFC2, NDUFS1, NDUFV1, NECAB1, NECAP1, NECAP2, NECTIN4, NEDD1, NEDD4L, NEDD8, NEFM, NEGR1, NEIL1, NEIL2, NEK2, NEK5,
NEK7, NEK9, NELFA, NELFB, NELFE, NELL1, NELL2, NEMF, NEMP2, NES, NET1, NEURL1, NEXMIF, NFASC, NFATC2IP, NFE2L2, NFIA, NFIL3, NFKB1, NFKBIB, NFKBIE, NFKBIZ, NFRKB, NFYA, NFYB,
NGDN, NGF, NGLY1, NHERF1, NHSL3, NIBAN1, NICOL1, NID1, NIF3L1, NIFK, NIPA1, NIPA2, NIPAL2, NIPSNAP1, NIPSNAP3A, NIPSNAP3B, NIT1, NKAIN2, NKD1, NKX2-5, NLE1, NLGN1, NLGN4X, NLK, NLRP2,
NLRP3, NME5, NME7, NMNAT2, NMT2, NNAT, NNMT, NNT, NOA1, NOC4L, NOCT, NOD1, NOG, NOL10, NOL3, NOL4, NONO, NOP16, NOP2, NOP56, NOP58, NOS1AP, NOS2, NOS3, NOTCH1,
NOTCH2NLC, NOTCH3, NOVA1, NOVA2, NOXRED1, NPAS2, NPAT, NPB, NPC2, NPDC1, NPEPL1, NPHP3-ACAD11, NPHP4, NPNT, NPPA, NPPC, NPTX2, NPTXR, NQO1, NR1D1, NR1D2, NR1H2, NR2C1, NR2C2AP, NR2F2,
NR3C2, NR4A2, NR4A3, NR6A1, NRARP, NRAS, NRCAM, NRDC, NRDE2, NRF1, NRGN, NRIP1, NRK, NRM, NRN1, NRXN1, NRXN3, NSD3, NSG1, NSL1, NSMAF, NSMCE1, NSMCE2, NSMCE3, NSMF,
NSUN4, NSUN5, NSUN6, NSUN7, NT5C2, NT5C3A, NT5DC1, NT5DC2, NT5DC3, NT5E, NTAN1, NTHL1, NTM, NTN4, NTNG1, NTRK3, NTSR1, NTSR2, NUB1, NUDCD3, NUDT12, NUDT16, NUDT16L1, NUDT18, NUDT19,
NUDT21, NUDT22, NUDT4, NUDT5, NUFIP1, NUP107, NUP133, NUP153, NUP43, NUP85, NUP93, NUS1, NXF1, NXN, NXPE3, NXPH1, NXPH4, NXT1, NXT2, NYAP1, NYAP2, OAT, OBI1, OBSL1, OCA2,
OCEL1, OCLN, ODF2L, OGDHL, OGFRL1, OGT, OIP5, OIT3, OLA1, OLFM1, OLFM3, OLIG1, OLIG2, OPALIN, OPCML, OPHN1, OPRD1, OR1J2, OR2M4, OR6J1, OR6N2, ORAI2, ORC2, ORC3, ORM1,
ORMDL2, OSBP, OSBPL11, OSBPL2, OSBPL8, OSBPL9, OSCP1, OSR2, OSTC, OSTF1, OTOG, OTUB2, OTUD1, OTUD3, OTUD6B, OVOL1, OXNAD1, OXR1, OXSM, OXSR1, OXTR, P2RY2, P3H1, P3H4, P3R3URF-PIK3R3,
P4HA3, PAAF1, PABPC3, PACRGL, PACS1, PACSIN3, PAF1, PAFAH2, PAICS, PAIP2, PAIP2B, PAK4, PAK5, PALB2, PALM, PALS1, PALS2, PAN2, PAN3, PANK2, PANK3, PANX2, PAPOLA, PAPPA2, PAPSS1,
PAQR4, PAQR9, PARD3, PARG, PARK7, PARL, PARP2, PARP8, PARPBP, PARS2, PARVA, PATJ, PATL1, PBK, PBLD, PBRM1, PBX1, PBX3, PBXIP1, PC, PCBD2, PCCA, PCCB, PCDH11X, PCDH18,
PCDH19, PCDH20, PCDH7, PCDH8, PCDHA1, PCDHA13, PCDHA2, PCDHA3, PCDHA4, PCDHA5, PCDHA6, PCDHA7, PCDHA8, PCDHAC1, PCDHAC2, PCDHB11, PCDHB14, PCDHB4, PCDHB8, PCDHB9, PCDHGA1, PCDHGA10, PCDHGA11, PCDHGA12, PCDHGA2,
PCDHGA3, PCDHGA4, PCDHGA5, PCDHGA6, PCDHGA7, PCDHGA8, PCDHGA9, PCDHGB1, PCDHGB2, PCDHGB3, PCDHGB4, PCDHGB5, PCDHGB6, PCDHGB7, PCDHGC3, PCDHGC4, PCDHGC5, PCF11, PCGF1, PCID2, PCLO, PCM1, PCNA, PCNP, PCNT,
PCNX4, PCOLCE, PCSK1, PCSK1N, PCSK2, PCYT2, PDCD10, PDCD11, PDCD4, PDCD6, PDCD6-AHRR, PDCD7, PDE10A, PDE1A, PDE1B, PDE1C, PDE3A, PDE4B, PDE4DIP, PDE5A, PDE7B, PDE8A, PDF, PDGFB, PDGFC,
PDGFRA, PDHB, PDIA2, PDIA4, PDLIM2, PDPK1, PDPN, PDS5A, PDS5B, PDSS2, PDXDC1, PDXP, PDZD2, PDZRN3, PEBP1, PECAM1, PELI2, PELO, PEMT, PEPD, PER2, PER3, PES1, PEX2, PEX26,
PEX3, PEX5, PEX5L, PEX7, PFAS, PFDN4, PFDN5, PFKFB4, PFKP, PFN2, PGAP1, PGAP2, PGBD4, PGBD5, PGGHG, PGK1, PGM2, PGM2L1, PGM5, PGPEP1, PGR, PHAF1, PHB1, PHB2, PHC2,
PHF14, PHF2, PHF20L1, PHF21B, PHF24, PHF3, PHF5A, PHF6, PHF8, PHGDH, PHKA2, PHKG2, PHLDB2, PHLDB3, PHLPP1, PHRF1, PHYHIP, PI4K2A, PI4K2B, PI4KA, PI4KB, PIANP, PIAS3, PIEZO2, PIGG,
PIGM, PIGS, PIGZ, PIK3C3, PIK3CB, PIK3CG, PIK3IP1, PIK3R3, PIK3R4, PIKFYVE, PIM3, PIP4K2A, PIP4K2B, PIP5K1A, PIP5K1C, PITHD1, PITPNB, PITPNC1, PJA1, PJA2, PKIA, PKM, PKMYT1, PKNOX1, PKNOX2,
PKP1, PKP2, PLA2G12A, PLA2G1B, PLA2G4C, PLA2G6, PLA2G7, PLAA, PLAAT5, PLAT, PLBD1, PLCB1, PLCB4, PLCD1, PLCD4, PLCE1, PLCL1, PLD1, PLD2, PLEKHA6, PLEKHA7, PLEKHA8, PLEKHB1, PLEKHF2, PLEKHG1,
PLEKHG3, PLEKHG4, PLEKHG4B, PLEKHH3, PLEKHM1, PLEKHM3, PLEKHO1, PLIN3, PLIN5, PLK2, PLK3, PLK4, PLP1, PLPP1, PLPP2, PLPPR1, PLPPR2, PLPPR3, PLPPR4, PLS3, PLTP, PLVAP, PLXDC2, PLXNA4, PLXNB1,
PLXNB3, PLXND1, PMAIP1, PMEPA1, PML, PMPCA, PMPCB, PMVK, PNLIP, PNLIPRP1, PNMA1, PNMA2, PNN, PNPLA3, PNPO, PNPT1, PNRC1, PNRC2, POC1B-GALNT4, PODN, PODXL2, POF1B, POGLUT2, POGLUT3, POLA1,
POLD2, POLE4, POLG, POLH, POLK, POLR1F, POLR2C, POLR2K, POLR2M, POLR3B, POLR3C, POLR3E, POLR3G, POLR3H, POLR3K, POLRMT, POMC, POMP, POMT1, POMT2, POP1, POP7, POTEJ, POU2AF3, PPA1,
PPARGC1B, PPFIA1, PPFIA2, PPFIA3, PPFIA4, PPFIBP2, PPHLN1, PPIC, PPM1E, PPM1F, PPM1H, PPM1K, PPM1L, PPP1CB, PPP1R12A, PPP1R12B, PPP1R15B, PPP1R16B, PPP1R18, PPP1R37, PPP1R3C, PPP1R3D, PPP1R3F, PPP1R7, PPP1R9A,
PPP1R9B, PPP2CB, PPP2R2A, PPP2R2C, PPP2R5A, PPP3CA, PPP3CC, PPP4C, PPP4R3A, PPP6C, PPP6R2, PPT1, PPT2, PPT2-EGFL8, PPWD1, PRADC1, PRAF2, PRDM5, PRDM6, PRDM8, PRDX2, PRELP, PREP, PREX2, PRICKLE1,
PRICKLE3, PRICKLE4, PRIMA1, PRKAA2, PRKAB1, PRKACB, PRKAG2, PRKAR2B, PRKCB, PRKCI, PRKG1, PRKG2, PRKRA, PRKRIP1, PRLR, PRMT1, PRMT2, PRMT2IP, PRMT5, PRMT6, PRMT7, PRNP, PROKR2, PROM1, PROM2,
PRORP, PROSER2, PROX1, PRP4K, PRPF3, PRPF38B, PRPF6, PRPSAP2, PRR11, PRR13, PRR15, PRR15L, PRR5, PRR5-ARHGAP8, PRR5L, PRRC2B, PRRG1, PRRT1B, PRRT4, PRSS1, PRSS12, PRSS2, PRSS36, PRUNE1, PRUNE2,
PRXL2A, PSD, PSD2, PSD3, PSD4, PSEN2, PSMA1, PSMA2, PSMA6, PSMB10, PSMB4, PSMC1, PSMC2, PSMC3, PSMC5, PSMC6, PSMD1, PSMD10, PSMD11, PSMD12, PSMD14, PSMD4, PSMD9, PSME3IP1, PSME4,
PSMF1, PSMG3, PSTPIP1, PTAFR, PTBP3, PTCD2, PTCH2, PTCHD1, PTER, PTGDR2, PTGDS, PTGER3, PTGES, PTGES3, PTGIS, PTGR3, PTGS1, PTHLH, PTK2, PTOV1, PTP4A1, PTPDC1, PTPN1, PTPN11, PTPN13,
PTPN5, PTPN6, PTPN9, PTPRA, PTPRB, PTPRC, PTPRF, PTPRG, PTPRK, PTPRM, PTPRN, PTPRN2, PTPRO, PTPRR, PTPRT, PTPRZ1, PTRHD1, PUF60, PUM1, PUS1, PUS7L, PWP1, PWWP2A, PXMP2, PXYLP1,
PYCARD, PYCR1, PYCR2, PYCR3, PYGM, PYROXD1, QPCTL, QPRT, QRICH2, QRSL1, QSOX2, QTGAL, R3HCC1L, R3HDM1, R3HDM2, RAB11FIP3, RAB11FIP4, RAB12, RAB17, RAB22A, RAB26, RAB29, RAB2B, RAB30, RAB31,
RAB32, RAB36, RAB39A, RAB3A, RAB3C, RAB3GAP1, RAB3IP, RAB40B, RAB4A, RAB4B, RAB4B-EGLN2, RAB5C, RAB5IF, RAB6A, RAB6B, RAB6D, RAB7B, RAB9B, RABEP1, RABEP2, RABGAP1L, RABL6, RAC1, RAC3, RAD1,
RAD17, RAD21, RAD23A, RAD51, RAD51D, RADIL, RADX, RAE1, RAF1, RAI14, RAI2, RALBP1, RALGAPA1, RALGAPA2, RALGPS1, RALGPS2, RALY, RAMP1, RANBP17, RANBP3, RANBP6, RANBP9, RANGRF, RAP1GAP, RAP1GAP2,
RAP1GDS1, RAP2A, RAP2B, RAPGEF3, RAPGEF4, RAPGEF5, RAPGEF6, RAPGEFL1, RARB, RASA1, RASA3, RASAL1, RASAL2, RASD2, RASGRF1, RASGRF2, RASIP1, RASL10B, RASL11B, RASSF2, RAVER2, RB1CC1, RBBP4, RBBP7, RBBP9,
RBCK1, RBKS, RBM10, RBM12, RBM12B, RBM14-RBM4, RBM15, RBM15B, RBM23, RBM24, RBM27-POU4F3, RBM39, RBM41, RBM43, RBM46, RBM6, RBM7, RBM8A, RBP4, RCAN1, RCAN2, RCBTB1, RCC2, RCCD1, RCL1,
RCN1, RDH14, REC8, REEP1, REEP3, REEP5, REG3A, REG3G, REL, RELCH, RENBP, REPIN1, REPS1, REPS2, RER1, RESF1, RET, RETREG1, RETREG3, RETSAT, REV1, REXO2, REXO5, RFC1, RFC5,
RFTN2, RFWD3, RFX3, RFX5, RFXANK, RFXAP, RGL1, RGPD1, RGPD2, RGS16, RGS17, RGS4, RGS5, RGS7BP, RGS9BP, RHBDD3, RHBDF2, RHBDL3, RHOA, RHOB, RHOBTB1, RHOC, RHOJ, RHOQ, RHOT1,
RHOV, RHPN1, RHPN2, RIC3, RIC8B, RILPL1, RIMBP2, RIMS1, RIMS2, RIMS4, RIN1, RIN2, RING1, RINT1, RIOX1, RIPK2, RIPOR3, RITA1, RLF, RLIM, RMDN2, RMI1, RMND5A, RMND5B, RNASE4,
RNASEH2A, RNASEH2B, RND3, RNF11, RNF113A, RNF114, RNF115, RNF121, RNF128, RNF13, RNF139, RNF14, RNF141, RNF145, RNF146, RNF152, RNF157, RNF166, RNF167, RNF170, RNF180, RNF181, RNF182, RNF2, RNF20,
RNF214, RNF216, RNF220, RNF228, RNF31, RNF4, RNF41, RNF5, RNFT2, RNGTT, RNPEPL1, ROBO1, ROBO2, ROBO4, ROCK1, ROCK2, ROMO1, ROR1, RORB, RPAP1, RPAP3, RPE, RPF2, RPGRIP1, RPH3A,
RPH3AL, RPL14, RPL17, RPL17-C18orf32, RPL21, RPL32, RPL35, RPL35A, RPL37, RPL37A, RPL3L, RPL7L1, RPP25, RPP25L, RPP40, RPRD1A, RPRM, RPS10-NUDT3, RPS23, RPS24, RPS25, RPS27A, RPS6KA6, RPS6KB2, RPS6KL1,
RPUSD1, RPUSD2, RPUSD3, RRAD, RRAGB, RRM1, RRP1, RRP12, RRP8, RRP9, RSC1A1, RSPH3, RSPO2, RSRC2, RTEL1, RTEL1-TNFRSF6B, RTF2, RTKN, RTL8B, RTN2, RTN4IP1, RTN4RL1, RUFY2, RUFY3, RUNDC1,
RUNDC3B, RUSC2, RUVBL1, RWDD1, RWDD2A, RXFP1, RXFP3, RXFP4, RXRB, RXRG, RYR1, RYR2, S100A2, S100A4, S100PBP, S1PR2, SAAL1, SAC3D1, SACK1B, SACK1F, SACM1L, SAE1, SALL1, SALL2, SALL3,
SALL4, SAMD14, SANBR, SAP130, SAP18, SAPCD2, SARAF, SARS2, SART3, SASH1, SATB1, SAYSD1, SBF2, SBK1, SCAF11, SCAPER, SCARB2, SCARF2, SCCPDH, SCD5, SCFD2, SCG2, SCG3, SCG5, SCGB2A2,
SCHIP1, SCIN, SCLT1, SCLY, SCML2, SCN1A, SCN2A, SCN3A, SCN3B, SCN4A, SCN4B, SCN8A, SCNN1A, SCP2, SCRN1, SCRN3, SCRT1, SCUBE1, SCUBE3, SCYL2, SCYL3, SDAD1, SDCCAG8, SDF2L1, SDHAF1,
SDHAF4, SDHB, SDR16C5, SDR39U1, SEC11A, SEC13, SEC14L4, SEC23A, SEC23B, SEC31A, SEC31B, SEC61A2, SEC62, SEC63, SEL1L3, SELENOF, SELENOM, SELENON, SELENOO, SELENOP, SELENOT, SEMA3B, SEMA3D, SEMA3E, SEMA3F,
SEMA3G, SEMA4C, SEMA4D, SEMA4F, SEMA5A, SEMA6A, SEMA7A, SENP1, SENP5, SENP6, SEPHS2, SEPSECS, SEPT5-GP1BB, SEPTIN10, SEPTIN3, SEPTIN5, SEPTIN6, SEPTIN7, SERAC1, SERGEF, SERINC1, SERINC2, SERINC3, SERP1, SERPINA1,
SERPINA3, SERPINB9, SERPINC1, SERPINE2, SERPING1, SERPINI1, SERTAD3, SERTAD4, SERTM1, SESTD1, SET, SETBP1, SETD2, SETDB1, SETDB2, SETMAR, SEZ6, SEZ6L, SF3A2, SFI1, SFMBT1, SFRP1, SFRP2, SFXN1, SFXN2,
SFXN5, SGCB, SGIP1, SGMS1, SGPP1, SGSM2, SGSM3, SGTB, SH2D2A, SH2D3C, SH3BP1, SH3D19, SH3GL2, SH3GL3, SH3GLB2, SH3RF1, SH3TC1, SHANK1, SHANK2, SHARPIN, SHB, SHC2, SHC3, SHH, SHISA9,
SHISAL2B, SHMT1, SHMT2, SHPRH, SHROOM2, SHROOM3, SHROOM4, SHTN1, SIAE, SIAH2, SIDT1, SIDT2, SIGLEC10, SIGLEC15, SIKE1, SIRAL2, SIRPB2, SIRT1, SIX5, SKA2, SKI, SKIC2, SLAIN1, SLAMF7, SLC10A3,
SLC10A4, SLC10A7, SLC12A2, SLC12A4, SLC12A5, SLC12A6, SLC12A7, SLC12A8, SLC13A3, SLC13A5, SLC16A10, SLC16A12, SLC16A13, SLC16A14, SLC16A2, SLC16A4, SLC16A6, SLC16A7, SLC18B1, SLC19A1, SLC1A2, SLC1A3, SLC1A4, SLC20A2, SLC22A17,
SLC22A23, SLC22A3, SLC22A4, SLC24A2, SLC25A1, SLC25A13, SLC25A15, SLC25A19, SLC25A23, SLC25A24, SLC25A25, SLC25A26, SLC25A32, SLC25A38, SLC25A4, SLC25A40, SLC25A42, SLC25A44, SLC25A6, SLC26A11, SLC26A2, SLC26A6, SLC27A2, SLC27A3, SLC27A4,
SLC29A4, SLC2A10, SLC2A11, SLC2A12, SLC2A4RG, SLC2A8, SLC30A1, SLC30A3, SLC30A5, SLC30A6, SLC30A9, SLC31A1, SLC31A2, SLC32A1, SLC33A2, SLC34A1, SLC35B1, SLC35B3, SLC35B4, SLC35E2B, SLC35E3, SLC35E4, SLC35F1, SLC35F2, SLC36A1,
SLC36A4, SLC37A2, SLC37A3, SLC38A11, SLC38A12, SLC38A3, SLC38A5, SLC38A6, SLC39A12, SLC40A1, SLC43A1, SLC43A2, SLC43A3, SLC44A3, SLC44A5, SLC45A1, SLC45A3, SLC46A1, SLC46A2, SLC49A4, SLC4A10, SLC4A11, SLC4A1AP, SLC4A3, SLC4A4,
SLC4A5, SLC4A8, SLC51A, SLC52A3, SLC5A1, SLC5A10, SLC5A11, SLC60A1, SLC66A2, SLC67A1, SLC68A1, SLC6A1, SLC6A11, SLC6A12, SLC6A14, SLC6A15, SLC6A16, SLC6A17, SLC6A6, SLC6A7, SLC7A10, SLC7A14, SLC7A8, SLC8A1, SLC8A2,
SLC9A3, SLC9A8, SLC9A9, SLC9B2, SLCO3A1, SLFN12L, SLIT3, SLITRK1, SLITRK2, SLITRK3, SLU7, SLX4, SLX9, SMAD1, SMAD4, SMAD6, SMARCA2, SMARCAL1, SMARCC1, SMARCD1, SMARCD2, SMARCD3, SMC1B, SMC4, SMC5,
SMC6, SMCHD1, SMDT1, SMG8, SMIM17, SMIM18, SMIM22, SMIM3, SMIM30, SMIM43, SMIM48, SMOC1, SMYD4, SNAI2, SNAP23, SNAP29, SNAP91, SNAPC1, SNCA, SND1, SNF8, SNIP1, SNRNP40, SNRNP70, SNRPB,
SNRPN, SNTB1, SNURF, SNW1, SNX10, SNX11, SNX13, SNX14, SNX17, SNX19, SNX21, SNX24, SNX30, SNX7, SNX8, SOAT1, SOBP, SOD2, SORBS1, SORBS2, SORBS3, SORT1, SOS2, SOWAHA, SOX11,
SOX13, SOX3, SOX4, SOX6, SOX9, SP5, SPAAR, SPAG1, SPAG9, SPARCL1, SPAST, SPATA20, SPATA2L, SPATA6, SPATA7, SPATC1L, SPATS2L, SPC24, SPDEF, SPDL1, SPEF2, SPEG, SPG11, SPG21, SPG7,
SPICE1, SPIDR, SPINT1, SPIRE2, SPMIP6, SPOCK2, SPON1, SPOP, SPOPL, SPPL2A, SPPL2B, SPPL2C, SPPL3, SPRED2, SPRY3, SPRYD4, SPRYD7, SPTBN2, SPTBN4, SPTLC2, SPTSSB, SPTY2D1, SQLE, SQOR, SRBD1,
SRGAP1, SRGAP2, SRGN, SRP54, SRP68, SRP9, SRPK2, SRPX, SRR, SRRD, SRRM1, SRRM3, SRRM4, SRRT, SRSF10, SRSF2, SRSF3, SRSF5, SRSF8, SRSF9, SRXN1, SS18, SSBP2, SSBP3, SSH2,
SSH3, SSR2, SSR4, SST, SSTR1, SSTR2, SSX2IP, ST18, ST6GAL1, ST6GALNAC2, ST6GALNAC3, ST6GALNAC5, ST6GALNAC6-1, ST7L, ST8SIA3, ST8SIA4, ST8SIA5, STAB1, STAC2, STAG3, STAM, STAM2, STAP2, STARD13, STARD3NL,
STARD4, STARD8, STARD9, STAT5A, STAT5B, STAU2, STC1, STEAP3, STIL, STIM2, STIMATE-MUSTN1, STIP1, STK16, STK17B, STK24, STK36, STK39, STK4, STMN2, STOML1, STON2, STRA6, STRAP, STRN, STRN3,
STRN4, STUB1, STX16-NPEPL1, STX17, STX1B, STX3, STX5, STX7, STXBP1, STXBP4, STXBP5, STXBP5L, STYXL2, SUCLG2, SUDS3, SUFU, SUGP2, SUGT1, SULF1, SULT4A1, SUMO2, SUN1, SUOX, SUPT16H, SUPT4H1,
SUPT7L, SUSD1, SUSD4, SUSD5, SV2A, SV2B, SVEP1, SVIL, SVOP, SYAP1, SYF2, SYK, SYMPK, SYN1, SYN3, SYNCRIP, SYNDIG1, SYNE3, SYNE4, SYNGR3, SYNJ2, SYNJ2BP, SYNM, SYNPO2, SYNPO2L,
SYP, SYS1-DBNDD2, SYT1, SYT10, SYT11, SYT13, SYT14, SYT16, SYT17, SYT2, SYT5, SYT7, SYTL2, SYTL4, TAB3, TAC3, TACSTD2, TADA2A, TADA2B, TAF1, TAF10, TAF12, TAF13, TAF1B, TAF3,
TAF4B, TAF5, TAF5L, TAF6, TAF9B, TAFAZZIN, TAMM41, TAOK2, TAOK3, TAPT1, TARBP1, TASL, TASOR, TASP1, TATDN2, TBC1D1, TBC1D10A, TBC1D17, TBC1D19, TBC1D2, TBC1D22A, TBC1D22B, TBC1D23, TBC1D25, TBC1D2B,
TBC1D30, TBC1D4, TBC1D8B, TBCC, TBCD, TBCE, TBCEL, TBK1, TBL1X, TBL2, TBL3, TBX1, TBX2, TBX20, TBX3, TCAF1, TCAF2, TCAIM, TCAP, TCEA1, TCEAL4, TCEAL9, TCF12, TCF15, TCF19,
TCF7, TCF7L1, TCFL5, TCIRG1, TCOF1, TCP11L1, TCTA, TCTN2, TDG, TDP1, TDP2, TDRD1, TDRD3, TDRD5, TDRD7, TDRKH, TECPR1, TEF, TEFM, TENM1, TENM3, TENM4, TENT2, TENT4A, TENT5C,
TERF2IP, TESK2, TESMIN, TET1, TET2, TEX10, TEX19, TEX30, TF, TFAM, TFAP2E, TFB1M, TFDP1, TFDP2, TFF1, TFF2, TFF3, TFG, TFR2, TGFA, TGFB1I1, TGFBR1, TGFBR3, TGIF1, TGS1,
TH, THADA, THAP1, THAP2, THAP7, THBD, THBS3, THNSL1, THNSL2, THOC5, THOC6, THOP1, THRA, THRAP3, THRB, THSD1, THSD4, THSD8, THTPA, THUMPD1, THUMPD3, THYN1, TIA1, TIAM2, TIE1,
TIGD2, TIGD3, TIGD4, TIGD5, TIGD7, TIMM8A, TIMMDC1, TIMP3, TIPE1, TIPE2, TIPIN, TIPRL, TIRAP, TJAP1, TK1, TK2, TLCD3A, TLCD4, TLCD5, TLE1, TLE3, TLL1, TLN2, TLNRD1, TLR2,
TLR7, TM2D2, TM2D3, TM7SF2, TM9SF1, TM9SF2, TMC6, TMC7, TMC8, TMCO4, TMCO6, TMDD1, TMED1, TMED4, TMED7-TICAM2, TMEFF1, TMEFF2, TMEM106B, TMEM107, TMEM11, TMEM115, TMEM120A, TMEM121, TMEM121B, TMEM125,
TMEM126A, TMEM128, TMEM130, TMEM131, TMEM131L, TMEM132D, TMEM141, TMEM143, TMEM144, TMEM145, TMEM147, TMEM14A, TMEM14C, TMEM154, TMEM161A, TMEM164, TMEM169, TMEM170B, TMEM176A, TMEM179, TMEM179B, TMEM18, TMEM184C, TMEM207, TMEM214,
TMEM222, TMEM223, TMEM231, TMEM236, TMEM237, TMEM240, TMEM243, TMEM254, TMEM255B, TMEM256, TMEM256-PLSCR3, TMEM263, TMEM271, TMEM272, TMEM273, TMEM276, TMEM276-ZFTRAF1, TMEM35A, TMEM35B, TMEM38A, TMEM39A, TMEM45B, TMEM47, TMEM50A, TMEM50B,
TMEM62, TMEM65, TMEM67, TMEM9, TMEM9B, TMOD1, TMOD2, TMOD3, TMPO, TMPPE, TMT1B, TMTC1, TMTC2, TMTC3, TMTC4, TMX1, TMX2, TMX2-CTNND1, TMX4, TNFAIP6, TNFRSF10D, TNFRSF11B, TNFRSF1B, TNFRSF21, TNFSF10,
TNFSF9, TNIP2, TNK2, TNKS2, TNR, TNRC6C, TNS1, TNS4, TNXB, TOGARAM1, TOLLIP, TOM1, TOMM20, TOMM22, TOMM34, TOP1, TOP3A, TOP3B, TOPBP1, TOPORS, TOR1A, TOR3A, TOR4A, TOX3, TP53,
TP53BP1, TP53INP2, TP53RK, TPCN2, TPD52L2, TPGS1, TPH1, TPI1, TPM4, TPP2, TPPP, TPR, TPRG1, TPRG1L, TPTEP2-CSNK1E, TPX2, TRA2A, TRA2B, TRABD, TRABD2B, TRADD, TRAF1, TRAF3IP2, TRAK2, TRAM1,
TRANK1, TRAPPC1, TRAPPC11, TRAPPC12, TRAPPC13, TRAPPC2, TRAPPC2B, TRAPPC4, TRAPPC5, TRAPPC8, TRERF1, TRH, TRHDE, TRIB1, TRIB2, TRIM2, TRIM23, TRIM24, TRIM28, TRIM32, TRIM33, TRIM37, TRIM38, TRIM39, TRIM46,
TRIM47, TRIM56, TRIM59-IFT80, TRIM66, TRIM68, TRIM8, TRIM9, TRIP13, TRIT1, TRMT1, TRMT2A, TRMT2B, TRMT5, TRO, TRPC1, TRPC3, TRPC4, TRPC5, TRPM2, TRPM4, TRPM6, TRPV2, TRPV4, TRUB1, TSC1,
TSC2, TSC22D2, TSC22D3, TSEN34, TSHR, TSHZ1, TSLIG2, TSLIG3C, TSN, TSPAN13, TSPAN14, TSPAN15, TSPAN17, TSPAN18, TSPAN2, TSPAN5, TSPAN7, TSPAN8, TSPAN9, TSPOAP1, TSPYL1, TSPYL4, TSPYL5, TSR3, TSSK6,
TST, TSTD2, TTBK1, TTC12, TTC13, TTC19, TTC21B, TTC23, TTC27, TTC28, TTC3, TTC32, TTC39A, TTC39B, TTC39C, TTC4, TTC9B, TTLL11, TTLL4, TTLL5, TTLL7, TTN, TTR, TTYH1, TTYH2,
TUB, TUBA4A, TUBA8, TUBB4A, TUBG1, TUBG2, TUBGCP2, TUBGCP3, TUBGCP5, TUG1, TULP4, TUT4, TUT7, TWF2, TXLNG, TXNDC11, TXNDC15, TXNIP, TXNRD3, TYK2, TYMS, TYRO3, TYW5, U2AF1, UAP1,
UBA2, UBA3, UBAC1, UBALD1, UBAP1, UBASH3B, UBE2B, UBE2D4, UBE2E1, UBE2F-SCLY, UBE2G1, UBE2J2, UBE2K, UBE2L3, UBE2Q2, UBE2S, UBE2T, UBE2V1, UBE2V2, UBE3A, UBL7, UBLCP1, UBN1, UBOX5, UBP1,
UBQLN2, UBR1, UBR2, UBTD1, UBTD2, UBXN10, UBXN11, UBXN4, UCHL5, UCKL1, UCP2, UEVLD, UFM1, UGCG, UGDH, UGGT2, UGT1A4, UHRF1, UIMC1, ULK1, ULK2, UNC13A, UNC13C, UNC13D, UNC45A,
UNC45B, UNC5A, UNC5C, UNC5D, UNC79, UNC80, UNK, UPP1, UQCC1, UQCR10, UQCR11, UQCRC2, URI1, USH2A, USP1, USP10, USP11, USP19, USP20, USP22, USP28, USP3, USP30, USP32, USP33,
USP35, USP36, USP37, USP40, USP47, USP5, USP54, USP7, USP8, USP9Y, UST, UTP11, UTP14A, UTP18, UTP3, UTY, UVRAG, UVSSA, UXS1, VAC14, VAMP1, VAMP2, VAMP3, VAMP4, VAMP5,
VANGL1, VARS1, VASN, VAT1L, VAV3, VCAN, VDAC2, VDAC3, VEGFC, VGF, VIPAS39, VIRMA, VKORC1L1, VPS13A, VPS13B, VPS16, VPS26A, VPS26B, VPS33A, VPS33B, VPS36, VPS37A, VPS37C, VPS39, VPS41,
VPS45, VPS50, VPS53, VPS54, VRK3, VSTM2A, VTA1, VTCN1, VTI1A, VWA2, VWA5A, VWA5B2, VWA8, VWCE, VWF, VXN, WAC, WAS, WASF1, WASF3, WASL, WBP11, WBP4, WDCP, WDFY1,
WDFY3, WDHD1, WDR1, WDR11, WDR17, WDR18, WDR24, WDR33, WDR37, WDR44, WDR45B, WDR46, WDR47, WDR48, WDR54, WDR55, WDR73, WDR74, WDR76, WDR89, WDR90, WIPF1, WIPI1, WNK2, WNK3,
WNT10B, WNT11, WNT2B, WNT3, WNT3A, WNT5B, WNT6, WNT7A, WNT9A, WRN, WSCD1, WSCD2, WWC2, WWC3, WWOX, WWP2, WWTR1, XAB2, XBP1, XIAP, XIRP1, XKR4, XKR6, XKR8, XPC,
XPNPEP1, XPO5, XRCC1, XRCC2, XRN1, XRN2, XRRA1, XXYLT1, XYLB, XYLT1, XYLT2, YARS1, YBX1, YEATS2, YEATS4, YIF1A, YIF1B, YIPF1, YIPF2, YIPF5, YJU2, YPEL2, YPEL3, YWHAB, YWHAZ,
YY1AP1, ZBED8, ZBTB1, ZBTB16, ZBTB18, ZBTB2, ZBTB21, ZBTB24, ZBTB25, ZBTB26, ZBTB35, ZBTB41, ZBTB42, ZBTB45, ZBTB46, ZBTB5, ZBTB6, ZBTB7B, ZBTB8A, ZBTB9, ZC2HC1A, ZC3H11A, ZC3H13, ZC3H14, ZC3H18,
ZC3H3, ZC3H7A, ZCCHC12, ZCCHC24, ZCCHC4, ZCCHC8, ZCCHC9, ZCWPW2, ZDHHC13, ZDHHC14, ZDHHC17, ZDHHC18, ZDHHC2, ZDHHC21, ZDHHC22, ZDHHC24, ZDHHC3, ZEB2, ZER1, ZFAND1, ZFAND2A, ZFAT, ZFHX2, ZFP36L2, ZFP91-CNTF,
ZFTA, ZFX, ZFY, ZFYVE1, ZFYVE16, ZFYVE27, ZFYVE9, ZG16B, ZHX3, ZIC5, ZKSCAN8, ZMAT2, ZMAT4, ZMIZ2, ZMPSTE24, ZMYM3, ZMYM4, ZMYM6, ZNF10, ZNF100, ZNF134, ZNF14, ZNF140, ZNF148, ZNF174,
ZNF175, ZNF180, ZNF189, ZNF207, ZNF219, ZNF226, ZNF234, ZNF236, ZNF24, ZNF25, ZNF26, ZNF263, ZNF280B, ZNF292, ZNF3, ZNF302, ZNF320, ZNF322, ZNF34, ZNF341, ZNF35, ZNF362, ZNF382, ZNF384, ZNF385B,
ZNF385D, ZNF407, ZNF41, ZNF410, ZNF414, ZNF416, ZNF423, ZNF43, ZNF430, ZNF436, ZNF442, ZNF444, ZNF445, ZNF449, ZNF451, ZNF460, ZNF461, ZNF462, ZNF467, ZNF469, ZNF483, ZNF485, ZNF503, ZNF516, ZNF532,
ZNF548, ZNF567, ZNF580, ZNF581, ZNF587B, ZNF598, ZNF608, ZNF616, ZNF623, ZNF629, ZNF652, ZNF654, ZNF664, ZNF668, ZNF676, ZNF680, ZNF697, ZNF703, ZNF704, ZNF710, ZNF711, ZNF721, ZNF750, ZNF766, ZNF770,
ZNF771, ZNF778, ZNF780A, ZNF780B, ZNF792, ZNF8, ZNF821, ZNF839, ZNF862, ZNF865, ZNF891, ZNF892, ZNHIT1, ZNRF1, ZPR1, ZRANB1, ZRANB2, ZSCAN10, ZSCAN18, ZSCAN22, ZSWIM1, ZSWIM3, ZSWIM6, ZWILCH, ZXDB,
ZZEF1, ZZZ3

Targets supported by HITS-CLIP, Luciferase Reporter Assay (2):
KDR, CUL2

Targets supported by HITS-CLIP, Luciferase Reporter Assay, PAR-CLIP (12):
- SIAH1 (siah E3 ubiquitin protein ligase 1)
- CCNE1 (cyclin E1)
- CDC14A (cell division cycle 14A)
- CCND3 (cyclin D3)
- ANLN (anillin, actin binding protein)
- FGFR1 (fibroblast growth factor receptor 1)
- MYB (MYB proto-oncogene, transcription factor)
- ATF6 (activating transcription factor 6)
- CDK6 (cyclin dependent kinase 6)
- KIF23 (kinesin family member 23)
- CCNF (cyclin F)
- MAP2K1 (mitogen-activated protein kinase kinase 1)

Targets supported by HITS-CLIP, Luciferase Reporter Assay, PAR-CLIP, Western Blot (1):
CHEK1

Targets supported by HITS-CLIP, Luciferase Reporter Assay, PAR-CLIP, Western Blot, qCLASH, qPCR (1):
- FASN (fatty acid synthase)

Targets supported by HITS-CLIP, Luciferase Reporter Assay, PAR-CLIP, qCLASH (2):
CDC25A CCND1

Targets supported by HITS-CLIP, PAR-CLIP (2758):
AADAT, AAK1, AAMP, AARS1, AARS2, ABCA2, ABCA3, ABCB8, ABCC1, ABCC10, ABCC3, ABCC5, ABCE1, ABCF1, ABHD17B, ABI2, ABL1, ABR, ABRAXAS2, ACACA, ACADSB, ACAT1, ACKR3, ACLY, ACOT11,
ACOT8, ACOX1, ACSL1, ACSL3, ACSL4, ACTB, ACTG1, ACTN1, ACTN4, ACTR2, ACVR1, ACVR2A, ACVR2B, ADAM10, ADAM19, ADAM23, ADAM8, ADAMTS5, ADAR, ADCK2, ADCY1, ADCY5, ADCY6, ADD1, ADGRE5,
ADGRG1, ADGRL1, ADH5, ADIPOR1, ADNP, ADNP2, ADORA2B, ADRB1, AEN, AFF4, AFTPH, AGAP1, AGO1, AGO4, AGPAT1, AGPAT3, AGPAT5, AGRN, AHCYL1, AHDC1, AHNAK, AHNAK2, AHSA1, AKAP10, AKAP11,
AKAP13, AKAP17A, AKAP9, AKIRIN2, AKR1A1, ALAS1, ALCAM, ALDH2, ALDH6A1, ALG2, ALKBH5, AMER1, AMIGO1, AMMECR1L, AMOTL1, AMOTL2, ANAPC11, ANKFY1, ANKHD1-EIF4EBP3, ANKIB1, ANKLE2, ANKRD11, ANKRD12, ANKRD17, ANKRD30B,
ANKRD33B, ANKRD40, ANKRD46, ANKRD50, ANKRD52, ANXA11, AP1B1, AP1M1, AP2A1, AP2B1, AP2M1, AP3B1, AP3D1, AP5B1, APC, APEH, APH1A, APH1B, APLP2, APOBEC3C, APOOL, APP, APPL2, AQR, ARAF,
ARAP1, ARCN1, ARF6, ARFGAP3, ARFGEF1, ARFGEF2, ARFGEF3, ARFIP2, ARFRP1, ARHGAP10, ARHGAP12, ARHGAP30, ARHGAP35, ARHGAP39, ARHGEF10, ARHGEF11, ARHGEF18, ARHGEF4, ARID1A, ARID1B, ARID5A, ARID5B, ARIH1, ARK2N, ARL1,
ARL4C, ARL6IP1, ARL6IP6, ARMC1, ARMC5, ARMCX2, ARMH3, ARNT, ARPC2, ARRDC4, ARV1, ASB3, ASB4, ASB7, ASB8, ASCC3, ASF1B, ASH1L, ASNS, ASNSD1, ASPH, ASTN2, ASXL1, ATAD2, ATAD2B,
ATE1, ATF2, ATF7IP, ATG12, ATG13, ATG14, ATG4B, ATG4D, ATG9A, ATIC, ATL2, ATL3, ATOSA, ATP10A, ATP13A1, ATP1A1, ATP2A2, ATP5F1A, ATP5MC3, ATP6AP1, ATP6V0B, ATP6V1A, ATP6V1B2, ATP6V1E1, ATP6V1F,
ATP6V1H, ATR, ATXN1, ATXN1L, ATXN2L, ATXN7L3, ATXN7L3B, AUP1, AURKA, AURKAIP1, AUTS2, AVL9, AXIN1, AXIN2, AXL, B2M, B3GALT6, B3GNT2, B3GNT3, B4GALT3, B4GALT5, BABAM2, BACE2, BAG3, BAG4,
BAZ1B, BAZ2A, BBX, BCAM, BCAP31, BCAS3, BCAT2, BCKDK, BCL2, BCL2L12, BCL7A, BCL7B, BCL9, BCL9L, BCORL1, BCR, BCS1L, BDNF, BECN1, BFAR, BICD1, BICD2, BIRC5, BIRC6, BLTP3A,
BLVRB, BLZF1, BMI1, BMPR1A, BMS1, BNIP2, BNIP3, BOLA3, BPNT1, BPTF, BRD1, BRD2, BRD4, BRD7, BRINP2, BRMS1, BRPF3, BSG, BTBD3, BTBD9, BTF3L4, BTG2, BUB3, BUD23, C1GALT1,
C1orf21, C1orf226, C22orf39, C2CD2, C2CD5, C2orf68, C3, C8orf58, CA12, CA8, CAB39, CACNA1G, CACNB2, CACUL1, CAD, CALCOCO2, CALCRL, CALM1, CALM2, CALM3, CALU, CAMK2G, CAMKK2, CAMSAP1, CANT1,
CANX, CAP1, CAPN2, CARD10, CARHSP1, CARM1, CARMIL1, CARNMT1, CASC3, CASKIN2, CASP1, CASP2, CASP3, CAST, CAV1, CAVIN1, CBX2, CBX4, CBX5, CBX6, CC2D1B, CCAR2, CCDC126, CCDC127, CCDC142,
CCDC186, CCDC32, CCDC47, CCDC57, CCDC85C, CCDC86, CCDC88C, CCN2, CCNB1, CCND2, CCNDBP1, CCNE2, CCNJ, CCNL2, CCNT1, CCNT2, CCT4, CCT7, CCT8, CD151, CD164, CD274, CD276, CD2AP, CD4,
CD46, CD47, CD59, CD99L2, CDADC1, CDAN1, CDC123, CDC25B, CDC34, CDC37L1, CDC42, CDC42BPB, CDC42BPG, CDC42EP1, CDC42SE2, CDC5L, CDC7, CDCA4, CDCA8, CDCP1, CDIPT, CDK10, CDK19, CDK2, CDK2AP1,
CDK5R1, CDK5RAP1, CDKN1A, CDR2L, CDT1, CELF1, CELF2, CELSR2, CEMIP2, CENPI, CENPT, CEP152, CEP192, CEP55, CEP85, CERCAM, CERK, CERT1, CFAP45, CFLAR, CHAC1, CHCHD3, CHD1, CHD2, CHD3,
CHD5, CHD7, CHD8, CHD9, CHERP, CHM, CHML, CHMP1A, CHMP3, CHP1, CHPF, CHPT1, CHRNA10, CHRNB1, CHST15, CHSY1, CHTF8, CIART, CIC, CIT, CITED2, CKAP5, CKB, CKMT1B, CLASP1,
CLCC1, CLCN3, CLCN5, CLINT1, CLIP1, CLN3, CLPP, CLSTN1, CLSTN3, CLTB, CLU, CLUH, CMC4, CMIP, CMPK1, CMPK2, CMTM4, CNBP, CNIH1, CNKSR3, CNN3, CNNM1, CNNM2, CNNM3, CNNM4,
CNOT1, CNOT6, CNOT6L, CNOT8, CNPPD1, CNPY3, CNTNAP1, COASY, COG1, COG5, COL1A2, COL3A1, COL6A1, COLGALT1, COMMD2, COMT, COPA, COPB2, COPE, COPG1, COPS4, COPS7A, COPS7B, COQ10A, CORO1C,
CORO2A, COTL1, COXFA4, CPD, CPEB2, CPEB3, CPEB4, CPNE1, CPS1, CPSF6, CPSF7, CPT1A, CREBBP, CREBRF, CRKL, CRLF3, CRTAP, CRY2, CRYBG1, CS, CSDE1, CSE1L, CSF1, CSNK1A1, CSNK1E,
CSNK1G3, CSTF1, CSTF2T, CSTPP1, CTBP1, CTCF, CTDSPL, CTNNB1, CTNNBL1, CTNND1, CTSA, CTSC, CTSF, CTTNBP2, CUEDC1, CUL4A, CUL4B, CUTA, CUX1, CWC15, CWF19L1, CXCL5, CYB561, CYB561D1, CYP1B1,
CYP51A1, CYRIB, DAB2IP, DAD1, DAG1, DAP3, DAXX, DCAF1, DCAF12, DCAF13, DCAF15, DCAF8, DCAKD, DCLK1, DCTD, DCTN1, DCTN2, DCTN5, DCTPP1, DCUN1D1, DCUN1D5, DDAH1, DDB1, DDHD2, DDI2,
DDIT4, DDOST, DDR1, DDX24, DDX3X, DDX3Y, DDX41, DDX5, DDX52, DDX54, DEDD, DEK, DENND11, DENND1A, DENND1B, DENND2B, DENND2D, DENND4B, DENND5B, DEPDC1B, DERL1, DESI1, DGCR2, DGKA, DGKD,
DGKH, DHCR24, DHDDS, DHH, DHX15, DHX36, DHX37, DHX40, DHX8, DHX9, DIAPH1, DICER1, DIS3, DKK1, DLAT, DLD, DLG5, DMPK, DMTF1, DMTN, DNAJA2, DNAJB11, DNAJB2, DNAJB6, DNAJC11,
DNAJC5, DNM1L, DNM2, DOCK6, DOLPP1, DPAGT1, DPH3, DPH7, DPP3, DPP8, DPP9, DPY19L4, DRAM2, DRD4, DROSHA, DSEL, DST, DTL, DUS1L, DUS4L, DUSP12, DUSP14, DUSP22, DUSP4, DUSP7,
DVL1, DVL3, DYNC1H1, DYNLL2, DYRK1B, E2F1, E2F4, E2F5, EBF1, ECH1, EDARADD, EDC4, EDEM3, EDIL3, EDRF1, EEF1A1, EEF2, EEF2K, EEF2KMT, EEIG1, EFNA1, EFNB2, EFR3A, EFTUD2, EGFR,
EHD2, EIF2AK1, EIF2B1, EIF2S2, EIF3H, EIF3I, EIF3J, EIF3K, EIF4B, EIF4ENIF1, EIF5, EIF5A, EIF5A2, EIF5B, ELAC2, ELF1, ELF2, ELK3, ELOA, ELOVL1, ELOVL5, EMB, EMC1, EMC10, EMD
